microRNA set: S-methylmethionine metabolic process (GO:0033477)
Species: Mus musculus
Database: miEAA, GO Annotations indirect mature

microRNAs (3):
mmu-miR-495-3p, mmu-miR-1192, mmu-miR-128-3p
